# ABNORMAL FACIAL SHAPE

Organism: Homo sapiens
Source: Enrichr library ClinVar 2025
Set type: genes associated with a disease
Resource: https://www.ncbi.nlm.nih.gov/clinvar/

Genes (19):
CEP290 HSPG2 KCNH1 ANKRD11 KCNK4 PTPN11 MAPK1 MOGAT2 HNRNPH2 CDC42 SLC12A6 TAMM41 EHMT1 KCNQ2 RECQL SCUBE3 WWOX CUL4B TMEM147
